GO term: D-amino acid catabolic process
Species: Pseudomonas aeruginosa PAO1
Database: Gene Ontology annotations
Description: The chemical reactions and pathways resulting in the breakdown of D-amino acids, the D-enantiomers of amino acids.
Identifier: GO:0019478
Synonyms: D-amino acid breakdown; D-amino acid catabolism; D-amino acid degradation
Parent terms: is a amino acid catabolic process; is a non-proteinogenic amino acid catabolic process
Child terms with annotated genes: D-serine catabolic process (2); D-alanine catabolic process (3)
Aspect: biological process
Evidence codes: IEA electronic annotation

Genes annotated directly (3):
- dadA (D-amino acid dehydrogenase small subunit): involved in, IEA
- PA5079 (D-tyrosyl-tRNA(Tyr) deacylase): involved in, IEA
- PA5084 (oxidoreductase): involved in, IEA

Further genes annotated to more specific terms (3):
- dsdA (D-serine dehydratase)
- PA5326 (hypothetical protein)
- PA0656 (HIT family protein)
